# pneumoconiosis

Organism: Homo sapiens
Source: Rat Genome Database disease ontology annotations
Evidence codes: EXP inferred from experiment; IAGP association of genotype and phenotype; IEP expression pattern

An interstitial lung disease that is caused by the inhalation of dust.

Genes annotated directly (35):
- ACAN (aggrecan): EXP from CTD PMID:25445010
- ALG11 (ALG11 alpha-1,2-mannosyltransferase): EXP from CTD PMID:35506645
- ARHGAP22 (Rho GTPase activating protein 22): EXP from CTD PMID:35506645
- ASAH1 (N-acylsphingosine amidohydrolase 1): EXP from CTD PMID:35506645
- ATR (ATR checkpoint kinase): EXP from CTD PMID:25445010
- CA1 (carbonic anhydrase 1): EXP from CTD PMID:25445010
- CA3 (carbonic anhydrase 3): EXP from CTD PMID:25445010
- CAT (catalase): IEP PMID:19273541
- CCDC180 (coiled-coil domain containing 180): EXP from CTD PMID:35506645
- CDH23 (cadherin related 23): EXP from CTD PMID:25445010
- CTSS (cathepsin S): IEP PMID:32476947
- ENOPH1 (enolase-phosphatase 1): EXP from CTD PMID:35506645
- EPHB4 (EPH receptor B4): EXP from CTD PMID:35506645
- FBXL9P (F-box and leucine rich repeat protein 9, pseudogene): EXP from CTD PMID:35506645
- FCHO1 (FCH and mu domain containing endocytic adaptor 1): EXP from CTD PMID:35506645
- H3-4 (H3.4 histone, cluster member): EXP from CTD PMID:25445010
- HLA-DQB1 (major histocompatibility complex, class II, DQ beta 1): susceptibility, IAGP PMID:16188098
- HS3ST6 (heparan sulfate-glucosamine 3-sulfotransferase 6): EXP from CTD PMID:25445010
- HSPA1B (heat shock protein family A (Hsp70) member 1B): severity, IAGP PMID:21471543
- HSPA1L (heat shock protein family A (Hsp70) member 1 like): severity, IAGP PMID:21471543
- IL17F (interleukin 17F): IAGP PMID:31256521
- IL27RA (interleukin 27 receptor subunit alpha): EXP from CTD PMID:25445010
- IL4 (interleukin 4): EXP from CTD PMID:21857939
- MDM4 (MDM4 regulator of p53): EXP from CTD PMID:25445010
- NUP35 (nucleoporin 35): EXP from CTD PMID:35506645
- OVGP1 (oviductal glycoprotein 1): EXP from CTD PMID:25445010
- PRXL2B (peroxiredoxin like 2B): EXP from CTD PMID:35506645
- PSMB9 (proteasome 20S subunit beta 9): EXP from CTD PMID:35506645
- PTPRZ1 (protein tyrosine phosphatase receptor type Z1): EXP from CTD PMID:25445010
- SCD5 (stearoyl-CoA desaturase 5): EXP from CTD PMID:35506645
- SPNS1 (SPNS lysolipid transporter 1, lysophospholipid): EXP from CTD PMID:35506645
- TAP1 (transporter 1, ATP binding cassette subfamily B member): EXP from CTD PMID:35506645
- TAP2 (transporter 2, ATP binding cassette subfamily B member): EXP from CTD PMID:35506645
- TICAM1 (TIR domain containing adaptor molecule 1): EXP from CTD PMID:25445010
- TMPRSS3 (transmembrane serine protease 3): EXP from CTD PMID:25445010

Further genes annotated to more specific terms (76):
ARG1, NLRP3, AOC2, PRDX1, CHIA, HSPA5, ATP1A4, CTLA4, HLA-DPB2, CAV1, SPP1, TPM4, EPHX1, PRKCB, HMOX1, AHR, MMP13, LOX, CPM, LPCAT1, FTO, SPARC, CHIT1, NPM1, CFD,
HNRNPA3, SERPINA1, MT-CO2, CCL7, EGR1, CYP2E1, ELN, KIF3A, TERT, HLA-DRB1, CD28, CSF2, CCL2, TNF, GCLM, IL1B, IL1RN, HLA-DPB1, DDIT3, PRDX2, MOXD1, FNBP1P1, TNFRSF1B, ARPC2, IL6,
PDZRN4, IL2RA, MARCO, ATF6, TGFB1, CLCA1, IFT88, CD36, ALB, C3, IL17A, PTEN, RTEL1, GSTT1, GSTM1, IL1A, TNFRSF1A, FLACC1, STING1, NOS2, TNC, CCR5, RBM26, ACE, BTNL2,
JUN

Identifier: DOID:10316
Synonyms: pneumoconioses
Parent terms: is a interstitial lung disease; is a Lung Injury; is a Occupational Diseases
Child terms with annotated genes: asbestosis (21); berylliosis (13); silicosis (48); anthracosis (8)
